Organism: Homo sapiens
Source: ChEA3 tissue library, urinary
Content: genes co-expressed with the factor in samples of this tissue

Co-expressed genes (300):
MAPK10, PTPN13, PBX1, TRIM2, BLTP1, PATJ, KIDINS220, CCSER1, RCOR3, MAML3, WDFY3, TBCK, DNAAF9, GTF2I, MAP4K3, STON2, TIA1, KIAA1217, FRY, PUM2, NFAT5, SPTLC2, MYO6, SOS1, SESTD1,
USP34, PCMTD1, NAALADL2, FAM117B, LRBA, SOS2, MSI2, ERBB4, VAV3, RP11-255H23.2, PCMTD2, ZNF252P, BMPR2, SHROOM2, THRB, ZNF441, SECISBP2L, CHD9, BAZ2B, SPG11, SHANK2, TBC1D5, SDR42E1, VPS13D, ERBIN,
CTNND1, ARID1B, TRIB2, ZMYM2, CD46, DOCK1, KLHL24, ZNF33A, SAMD12, PAN3, ZNF439, KANSL1L, TRERF1, ZNF704, PGAP1, ZNF33B, STK32A, FAT1, USF3, NCOA2, FBXL4, COBLL1, ARHGAP5, LNPEP, ANKRD50,
FRAS1, SORL1, ZNF91, TP53BP1, ZNF160, TBX3, GAREM1, B3GALNT1, RBMS1, SCAF11, CCNT2, LIMCH1, CMYA5, VWA8, SNX13, OXR1, MPPED2, ZNF433, ZNF846, REV1, ACP6, ZBTB44, ARID2, ZNF808, ARHGAP6,
ZNF626, SNX1, ZNF44, ZNF662, RBL2, TRIP11, MKLN1, NCOA1, NEBL, CC2D2A, ARFGEF1, FNBP1L, IKZF2, MINDY2, EPM2AIP1, ASH1L, BNIP3P26, ZNF528, TOX3, SERINC5, RP11-507K12.1, SNX14, FBXL17, MLH3, PLA2R1,
MBD5, ERBB3, TET2, NPAP1, HECTD2, PTPN3, ZFP3, IGF1R, AGO4, TTC14, OR7A19P, RNF150, ZFYVE16, INSYN2A, TCAIM, POLI, RFX3, GOLGB1, SMAD4, PLCB1, VPS54, KMT2C, TGFBR3, MYO3B, ZFP62,
ZMYND11, FBXO11, MFAP3L, TXNIP, TOGARAM1, ZNF69, PPFIBP2, BTBD16, SETD2, SLC68A2P, CNTN3, ATAD2B, CERT1, COL4A5, ATP8B1, CBR4, PPP4R3B, DGKH, ENTPD3, SYTL2, SF3B1, TRAK1, ZNF83, SPATA13, SLC14A1,
KIAA0232, NDUFS5P1, ADAM10, DGLUCY, CCNG2, ZNF440, TBC1D9, WSCD2, REST, KAZN, RERE, AC006461.2, KRTAP5-7, ZKSCAN1, ATP9A, LONP2, GCNT4, RSRP1, UGT1A13P, KTN1, ARFGEF3, NF1, ZNF148, RPS27P1, BRWD1P3,
ZNF638, ZC3H11A, NAPEPLD, ZNF292, CROT, FREM1, STAM2, TCF12, TOP2B, ZNF43, BICRAL, AKAP11, TSHZ2, MARK2P4, DENND2D, SLC44A3, TMPRSS4, AC114812.9, HECTD1, ARHGAP32, RP11-123C21.2, PLXNB1, SENP7, EML6, FER1L4,
ZNF654, CACNA1D, FRYL, PPM1A, MCF2L, MARK3P1, LYPD6B, TBL1XR1, BRD10, ZNF253, NEDD4L, MAST4, RP11-22B10.3, CLCN3, PTGR3, ADAMTS16, RALGPS1, KLHL3, ARHGEF10L, ARHGEF12, ANK3, TMEM63A, ZNF436, NHLRC3, ATOH8,
THSD7A, FAM174B, CHD3, CHD6, BIRC6, ESRRG, SPATA6, ZNF655, PARD3B, SP1, ELK4, VPS13B, RPL17P11, ZDHHC21, ADD1, SMAD6, AFF1, CAB39L, CRIPTOP5, RPL37P1, MAGI1, UBXN10, CMTR2, VPS13C, ZBED6,
AC026348.1, PLEKHH1, DDX6, CYP4Z2P, ZNF776, ATP7A, ZNF493, ZFYVE9, AC024560.3, KARS1P1, EPHA4, HERC1, AC091492.2, ICA1, NBEAL1, ZNF132, BNIP3P39, RP1-95L4.2, ADNP, ZNF610, SLC25A39P1, JMJD7-PLA2G4B, OGT, NUDT4, CASD1

Transcription factor: MECOM (MDS1 and EVI1 complex locus)
